positive regulation of neuron projection development
Xenopus tropicalis, Gene Ontology annotations

Any process that increases the rate, frequency or extent of neuron projection development. Neuron projection development is the process whose specific outcome is the progression of a neuron projection over time, from its formation to the mature structure. A neuron projection is any process extending from a neural cell, such as axons or dendrites (collectively called neurites).

Identifier: GO:0010976
Parent terms: is a regulation of neuron projection development; is a positive regulation of cell projection organization
Regulates: positively regulates neuron projection development
Child terms with annotated genes: positive regulation of dendritic spine morphogenesis (3); positive regulation of dendrite development (1)
Aspect: biological process
Evidence codes: IBA biological aspect of ancestor; IEA electronic annotation; ISS sequence or structural similarity

Genes annotated directly (2):
- abl2 (ABL proto-oncogene 2, non-receptor tyrosine kinase): acts upstream of or within, IEA
- ndnf (neuron-derived neurotrophic factor): acts upstream of or within, ISS

Genes annotated directly: involved in, IBA (10):
ddr1, ddr2, ddr2l, ntrk1, ntrk2, ntrk3, rapgef1, ryk, twf1, twf2

Further genes annotated to more specific terms (4):
LOC101734770, dbnl, pacsin1, dbn1
